GOMF_OXIDOREDUCTASE_ACTIVITY_ACTING_ON_METAL_IONS_NAD_OR_NADP_AS_ACCEPTOR
Mus musculus, MSigDB 2026.2.Mm, GO molecular function

oxidoreductase activity, acting on metal ions, NAD or NADP as acceptor

Exact source: GO:0016723

Members (5):
Mmachc, Mtrr, Steap2, Steap3, Steap4
